Organism: Arabidopsis thaliana
Source: Gene Ontology annotations
Aspect: molecular function
Evidence codes: IBA biological aspect of ancestor

Genes annotated directly (1):
- RAP74: enables, IBA

GO term: TFIIF-class transcription factor complex binding
Binding to a general RNA polymerase II transcription factor belonging to the TFIIF complex, one of the factors involved in formation of the preinitiation complex (PIC) by RNA polymerase II.
Identifier: GO:0001096
Synonyms: TFIIF-class transcription factor binding
Parent terms: is a RNA polymerase II general transcription initiation factor binding
